Organism: Mus musculus
Source: Enrichr library MGI Mammalian Phenotype 2017
Set type: genes associated with a phenotype

Genes (12):
- Kcnq1 (potassium voltage-gated channel, subfamily Q, member 1)
- Fign (fidgetin)
- Fgfr2 (fibroblast growth factor receptor 2)
- Col4a3 (collagen, type IV, alpha 3)
- Hmx2 (H6 homeobox 2)
- Fgf3 (fibroblast growth factor 3)
- Foxi1 (forkhead box I1)
- Lmx1a (LIM homeobox transcription factor 1 alpha)
- Gbx2 (gastrulation brain homeobox 2)
- Hoxa1 (homeobox A1)
- Slc12a2 (solute carrier family 12, member 2)
- Hmx3 (H6 homeobox 3)

Set: MP:0000035 abnormal membranous labyrinth morphology
